positive regulation of stress fiber assembly
Bos taurus, Gene Ontology annotations

Any process that activates or increases the frequency, rate or extent of the assembly of a stress fiber, a bundle of microfilaments and other proteins found in fibroblasts.

Identifier: GO:0051496
Synonyms: up-regulation of stress fiber formation
Parent terms: is a positive regulation of actin filament bundle assembly; is a regulation of stress fiber assembly
Regulates: positively regulates stress fiber assembly
Aspect: biological process
Evidence codes: IBA biological aspect of ancestor; IDA direct assay; IEA electronic annotation; ISS sequence or structural similarity

Genes annotated directly (4):
- ARHGEF10 (Rho guanine nucleotide exchange factor 10): involved in, IBA; IEA
- ARHGEF10L (Rho guanine nucleotide exchange factor 10 like): involved in, IBA; IEA
- PFN2 (profilin 2): involved in, IEA; IBA
- SFRP1 (secreted frizzled related protein 1): involved in, IDA PMID:18156211

Genes annotated directly: involved in, IEA (15):
ABL1, APOA1, CCDC88A, EVL, FHOD1, NF2, NRP1, PPM1F, RAC1, RHOC, ROCK2, S100A10, SERPINF2, SORBS3, WNT4

Genes annotated directly: involved in, IBA (5):
E1BHJ0 LIMK1 PFN1 PFN3 PPM1E

Genes annotated directly: involved in, ISS (6):
ARHGEF15, EPHA1, ITGB1BP1, LPAR1, MYOC, PAK1
